# V cell

Organism: Caenorhabditis elegans
Source: WormBase anatomy annotations

Ventrolateral ectoblast of the body that gives rise to neurons, hypodermis and seam cells.

Genes expressed here (5):
- ceh-13 (Homeobox protein ceh-13): WBPaper00032330
- lin-17 (Frizzled-4): WBPaper00040343
- lin-39 (Homeobox protein lin-39): WBPaper00032330
- nhr-25 (Nuclear hormone receptor family member nhr-25): WBPaper00035069
- ztf-6 (Zinc finger protein ztf-6): WBPaper00053268

Further genes annotated to more specific terms (43):
C25D7.10, cam-1, cdc-5L, cdh-3, ceh-16, ceh-20, ceh-41, ceh-43, cki-1, cnx-1, cye-1, daf-3, die-1, dpy-19, dsl-1, egl-18, elt-6, glp-1, hbl-1, kcnl-2, lin-14, lin-22, lin-26, mab-5, madf-10,
myrf-2, nhr-168, nhr-23, nhr-49, pal-1, pax-3, peb-1, plx-1, pry-1, R144.3, rbm-26, rnt-1, scc-1, sox-2, sup-37, unc-130, vab-1, zip-8

Identifier: WBbt:0008597
Parent terms: is a blast cell
Child terms with annotated genes: V6R (27); V6L (24); V5R (22); V5L (23); V4R (27); V4L (24); V3R (29); V3L (33); V2R (25); V2L (21); V1R (24); V1L (23)
